# cone-rod dystrophy 21

Organism: Danio rerio
Source: Alliance of Genome Resources disease annotations
Evidence codes: IEA electronic annotation

A cone-rod dystrophy that has material basis in homozygous or compound heterozygous mutation in the DRAM2 gene on chromosome 1p13.

Associated genes (1):
- dram2b (DNA damage regulated autophagy modulator 2b): implicated via orthology, IEA based on DRAM2 (Hsa), Dram2 (Mmu)

Identifier: DOID:0081447
Synonyms: CORD21; DRAM2-RELATED DISORDER
Parent terms: is a cone-rod dystrophy; is a autosomal recessive disease
